# glucosylceramidase activity

Organism: Xenopus tropicalis
Source: Gene Ontology annotations
Aspect: molecular function
Evidence codes: IBA biological aspect of ancestor; IEA electronic annotation

Catalysis of the reaction: D-glucosyl-N-acylsphingosine + H2O = D-glucose + N-acylsphingosine.

Genes annotated directly (4):
- gba2 (glucosidase, beta (bile acid) 2): enables, IEA
- gba1 (glucosylceramidase beta 1): enables, IBA
- gba3 (glucosidase, beta, acid 3 (gene/pseudogene)): enables, IEA
- lctl (lactase like): enables, IEA

Identifier: GO:0004348
Parent terms: is a glycosylceramidase activity
